vacuolar sequestering (GO:0043181)
Mus musculus, miEAA, GO Annotations indirect mature

microRNAs (13):
mmu-miR-10a-5p, mmu-miR-10b-5p, mmu-miR-1195, mmu-miR-1199-5p, mmu-miR-3064-3p, mmu-miR-3075-5p, mmu-miR-3089-5p, mmu-miR-3109-3p, mmu-miR-339-5p, mmu-miR-5135, mmu-miR-665-3p, mmu-miR-706, mmu-miR-804
